Transcription factor: ZNF707 (zinc finger protein 707)
Species: Homo sapiens
Database: ChEA3 tissue library, skin
Content: genes co-expressed with the factor in samples of this tissue

Co-expressed genes (300):
CTB-159G17.3, CLVS1, CTD-2651B20.5, IGHVII-20-3, AC005086.2, CTB-159G17.4, AC093826.1, AL645728.1, GATA2, AC090154.1, TERB2, AL691477.1, MTG2, AC004953.1, SPACA6, DPH1, MFSD2B, CIAO3, NECTIN4-AS1, RP3-499B10.3, AC012454.4, DYDC1, TMEM145, CCDC57, WDR73,
AC007347.1, AC004824.1, AC004824.2, TMEM150B, AL353898.1, ELOCP33, RASL10B, RPS2P7, PNLIPRP1, MSH5, DECR2, IZUMO2, AC074019.2, RP11-217O12.1, TMEM105, IGHVII-30-43, RP11-270M14.1, ACTG1P9, RP5-1174J21.1, RP11-346I3.2, LRMDA, ATP5F1EP2, CLN3, FRMPD3, APBA3,
FBXW10, AC069542.1, SLC39A3, AL049794.1, SHCBP1L, TMEM266, RPL29P25, AC073657.1, SLC36A3, PRR23C, BNIP3P28, MICOS13, FTLP6, DOCK8-AS1, FKRP, CMB9-22P13.1, ABCC10, CDK10, RP11-231P20.2, RP5-1198O20.5, AL354828.2, AC131263.1, CDH18, PRAM1, RP11-328L11.1,
SPATA31A7, FAAP20, AC008759.1, FKBP2, ZNF444, SCIMP, AC005086.1, RPSAP61, FBXL18, RP11-333E13.4, RP11-10G12.2, PRLHR, AL365202.1, FANCD2OS, RP11-454F8.2, CFAP74, IGHVII-23-1, MYL6, AL132640.1, MCRIP2, CD22, GATD1, ADGRD2, FFAR1, TSLIG3C,
RP11-310N16.1, AC009967.3, ABHD1, TBC1D27P, FAR2P3, RP11-551L14.4, PDZD7, RP11-531F16.3, RHBG, SNRPFP1, STMND1, RP11-231P20.6, FNBP1P1, PUS1, C5AR1, PSMD9, GUSBP2, FBXL12, MTND1P10, NAA10, PABIR3, WDR97, MIXL1, MTCO1P25, ZNF283,
SLAMF6, RP11-347C12.3, RPS6KL1, AGMAT, CLEC3A, TTLL10, CDK11A, AC136289.1, PRSS40A, FLT3LG, C12orf43, RP11-846F4.6, RP11-124D2.7, TRAPPC5, ZNF90P3, CH17-60O17.11, IGHVII-44-2D, NSRP1, ATAD3C, SWSAP1, TCF23, OR1AB1P, C16orf95, SEMA6B, COPS9,
GSTT4, PLA2G2C, HMGB1P39, FRMD1, AC111200.2, RPL21P135, IL12RB1, CABP4, TMUB2, VENTXP4, MEFV, CCDC142, PTMAP8, PCDHGA1, PDCD6IPP2, RP11-339B9.1, TXNRD2, MYL10, HSD11B1L, ZNF500, RP11-492D6.3, GAMT, VSTM1, RP11-114H23.3, SULT2A1,
DAND5, AL354828.1, ZNF157, MYCBPAP, DACT3, TBXA2R, BICRA, VMAC, NIM1K, MRPS17P1, ABCB9, QPCTL, GADD45GIP1, ORAI2, LPO, EXD1, TARS3, ATP1A4, CH17-5A7.1, HECW1, RP11-624J6.2, PNLIPP1, AC092933.4, CCDC24, ZNF835,
CLCN2, RP11-627K11.1, APOBEC3D, RP11-290O12.1, RP11-44D5.1, COQ4, HAP1, PCDHB19P, AL353662.1, KRTAP9-6, SHC1P2, HSCB, CTC-281F24.3, PEX16, RP11-58E21.1, PGLS, DIRAS2, SRARP, ZNF396, MEI1, AL596220.1, RP11-229P13.2, AC009977.1, KCNG4, ZNF321P,
FAM86DP, BRDT, PIDD1, MTCO1P24, STOML1, CTD-2521M24.4, POMT2, CIB1, CPB1, WDR83, SYNE4, NR2F1, NOTO, GALNT6, WNT5B, ZNF584, POLR2L, ABCC6, DNAJC5B, MRPL54, INGX, ADARB2, AC110926.4, DMWD, SLC52A3,
LRFN3, HCAR1, CATSPERG, IQCC, CATIP, PHOX2A, AC006335.11, RP11-941H19.1, CTB-47B11.1, RBFOX3, CRLF2, RPL21P122, SRA1, MTND2P12, C1orf167, TMEM44, ERN2, RP11-1348G14.1, RP11-791G16.2, LRTOMT, HMGB1P5, SPIRE2, ZNF593, ZNHIT1, LBHD1,
TMEM120B, CTC-539A10.7, CD82, HYPK, CDAN1, DDX51, PSPN, GTF2IRD2, RP11-435F17.1, PIP5KL1, GRHPR, RP11-486A14.1, GP2, PI4KAP2, ZNF843, CTB-167G5.6, CYP2B6, ZNF169, NEXN, ZIM3, TBX6, SLC12A3, RAD51D, CCDC200, PPP1R14D
